extraction of mislocalized protein from mitochondrial outer membrane
Xenopus tropicalis, Gene Ontology annotations

The removal of a mislocalized protein from the mitochondrial outer membrane.

Identifier: GO:0140570
Synonyms: extraction of mislocalized protein from outer mitochondrion membrane
Parent terms: is a extraction of mislocalized protein from membrane
Aspect: biological process
Evidence codes: IBA biological aspect of ancestor; ISS sequence or structural similarity

Genes annotated directly (1):
- atad1 (ATPase family, AAA domain containing 1): acts upstream of or within, ISS | involved in, IBA
